GO term: regulation of translational initiation by tRNA modification
Species: Bos taurus
Database: Gene Ontology annotations
Description: A process in which translation initiation is regulated by post-translation modifications of a tRNA molecule.
Identifier: GO:1990983
Parent terms: is a tRNA modification; is a regulation of translational initiation
Aspect: biological process
Evidence codes: IEA electronic annotation

Genes annotated directly (1):
- ALKBH1 (alkB homolog 1, histone H2A dioxygenase): involved in, IEA
